Organism: Homo sapiens
Source: miEAA, miRPathDB WikiPathways mature

microRNAs (72):
- hsa-miR-200c-3p
- hsa-miR-27a-3p
- hsa-miR-141-3p
- hsa-miR-4774-3p
- hsa-miR-631
- hsa-miR-4745-3p
- hsa-miR-219b-5p
- hsa-miR-4675
- hsa-miR-34a-3p
- hsa-miR-6740-3p
- hsa-miR-4464
- hsa-miR-7151-5p
- hsa-miR-27b-3p
- hsa-miR-335-5p
- hsa-miR-16-5p
- hsa-miR-200b-3p
- hsa-miR-181a-5p
- hsa-miR-433-5p
- hsa-miR-33a-5p
- hsa-miR-1539
- hsa-miR-889-5p
- hsa-miR-1199-3p
- hsa-miR-4741
- hsa-miR-3620-5p
- hsa-miR-133a-5p
- hsa-miR-4699-5p
- hsa-miR-6876-3p
- hsa-miR-132-5p
- hsa-miR-206
- hsa-miR-1231
- hsa-miR-4641
- hsa-miR-1587
- hsa-miR-200a-3p
- hsa-miR-634
- hsa-miR-762
- hsa-miR-196b-5p
- hsa-miR-148a-3p
- hsa-miR-98-5p
- hsa-miR-4734
- hsa-miR-4804-5p
- hsa-miR-182-5p
- hsa-miR-429
- hsa-miR-4492
- hsa-miR-5590-5p
- hsa-miR-145-5p
- hsa-miR-6757-5p
- hsa-miR-371a-3p
- hsa-miR-4748
- hsa-miR-155-5p
- hsa-miR-29a-3p
- hsa-miR-6869-3p
- hsa-miR-223-3p
- hsa-miR-22-3p
- hsa-miR-3690
- hsa-miR-4498
- hsa-miR-181b-2-3p
- hsa-miR-128-3p
- hsa-miR-6853-5p
- hsa-miR-29b-3p
- hsa-miR-1538
- hsa-miR-34a-5p
- hsa-miR-21-5p
- hsa-miR-626
- hsa-miR-5001-5p
- hsa-miR-29b-1-5p
- hsa-miR-5087
- hsa-miR-4515
- hsa-miR-574-3p
- hsa-miR-24-3p
- hsa-miR-4766-3p
- hsa-miR-135a-5p
- hsa-miR-184

microRNA set: Nuclear Receptors Meta-Pathway
